Organism: Mus musculus
Source: miEAA, GO Annotations indirect mature

microRNAs (34):
- mmu-miR-339-5p
- mmu-miR-15a-5p
- mmu-miR-10b-5p
- mmu-miR-10a-5p
- mmu-miR-149-5p
- mmu-miR-665-3p
- mmu-miR-546
- mmu-miR-741-3p
- mmu-miR-3093-5p
- mmu-miR-500-3p
- mmu-miR-376c-3p
- mmu-miR-125b-2-3p
- mmu-miR-362-3p
- mmu-miR-5135
- mmu-miR-3473d
- mmu-miR-3082-3p
- mmu-miR-292a-5p
- mmu-miR-222-3p
- mmu-miR-221-3p
- mmu-miR-1195
- mmu-miR-1928
- mmu-miR-3089-5p
- mmu-miR-290a-5p
- mmu-miR-804
- mmu-miR-501-3p
- mmu-miR-466i-3p
- mmu-miR-3065-5p
- mmu-miR-3060-3p
- mmu-miR-224-5p
- mmu-miR-706
- mmu-miR-1950
- mmu-miR-329-3p
- mmu-miR-181a-5p
- mmu-miR-674-5p

microRNA set: positive regulation of protein K63-linked ubiquitination (GO:1902523)
